miR-103-3p/107-3p
Mus musculus, TargetScan Mouse

Method: predicted from conserved seed matches in 3' UTRs; 8mer sites are usually the strongest, then 7mer-m8 and 7mer-A1

Predicted targets whose best site is 7mer-1a (172):
9330151L19Rik, Abcf2, Acvr1, Adgra2, Adgrb3, Ahsa2, Akirin2, Amotl2, Ank3, Ankfy1, Apba1, Appl1, Arfip1, Arhgap17, Arhgap5, Arid4a, Arl8b, Atxn7, BC005537, Bcat2, Bcl2l2, Braf, Cacna1c, Camkk1, Ccn2,
Ccne1, Ccnj, Ccnyl1, Ccser1, Cd46, Cdc37l1, Cdk17, Celf2, Chdh, Cops2, Csnk1g3, Ctnnd1, Cyria, D5Ertd579e, Ddi2, Dsc1, Dusp15, Dync1i1, Efnb2, Eif4a2, Eif5b, Elavl3, En2, Etf1, Fam168b,
Fam98a, Fbxo7, Fgf16, Fhip1b, Frk, G3bp2, Galnt7, Galntl6, Ganab, Gga3, Gm15737, Gm28635, Gnao1, Gnpnat1, Gns, Gys1, Hcfc1, Hoxd10, Htt, Igsf3, Jph3, Katnbl1, Klf4, Klhl18, Kpna3,
Kpna4, Kpnb1, Larp1b, Lrrc4c, M6pr, Maf1, Mak16, Maml1, Map3k7, Mapre1, Mecp2, Mga, Msi2, Mtf1, Mycn, Naa15, Naa30, Nav1, Nav2, Nfib, Nr4a3, Nrip1, Nudt2, Osbpl6, Pank2,
Paqr9, Pde4d, Peg10, Phf5a, Poldip2, Polg, Polr2f, Pou3f3, Ppme1, Ppp2r5a, Ppp3r1, Ppp4r3b, Prr14l, Ptbp2, Ran, Rbbp6, Rc3h1, Rdh10, Rest, Rfx7, Rnf157, Rpa1, Rps6ka5, Sbno1, Scn3a,
Sdc2, Sema3b, Setd5, Sf1, Shroom1, Slc31a1, Slc71a2, Slitrk1, Slitrk3, Snx13, Snx24, Socs7, Sp4, Spidr, Spr, Srsf6, Stag1, Strbp, Strn, Sv2c, Taok3, Tardbp, Tbpl1, Thoc2, Thrb,
Thy1, Tjp1, Tmem127, Tmem248, Tnfrsf21, Ttl, Ttll7, Tulp4, Ube2b, Ube2r2, Ubxn7, Vamp4, Vcf1, Vsnl1, Wasf3, Wnk1, Yaf2, Zbtb16, Zbtb8a, Zfp770, Zfp827, Znrf3

Predicted targets whose best site is 7mer-m8 (266):
Abl2, Actr2, Adamtsl3, Aff4, Ago4, Ak2, Ak4, Akap13, Ankib1, Ano3, Aqp11, Arih1, Ash1l, Avl9, Axin2, Baz2a, Bdnf, Btg2, Btla, Btrc, Camkv, Caprin1, Capza2, Carm1, Carnmt1,
Cask, Cc2d1b, Ccnjl, Cdc27, Cdk5r1, Cdk6, Cdon, Cep85l, Cfl1, Chd2, Chd6, Chic1, Chrm1, Chst11, Clcn5, Cnnm2, Cnot6l, Cntnap1, Coro2b, Creld1, Csnk1a1, Dcp1a, Dcun1d4, Dlg4, Dlk2,
Dll1, Dpp8, Dync1li2, Dyrk1a, E130308A19Rik, Ecpas, Eda, Eif4b, Eme2, Eml5, Entpd7, Ephb4, Etnk1, Etv3, Faf2, Fam171a1, Fam78b, Fam81a, Fasn, Fbxl17, Fbxl18, Fbxo10, Fbxw4, Fbxw7, Fchsd1,
Fermt2, Fgf18, Fnbp1l, Foxj2, Foxp1, Furin, Gga2, Glra2, Glud1, Gopc, Gpatch8, Gpr63, Grid1, Gskip, Gtpbp2, Hapstr1, Helz, Hgf, Hlf, Hmbox1, Hmgn2, Hnrnpa2b1, Htr4, Hycc2, Iars1,
Iffo1, Ihh, Ino80d, Irf2bp1, Irs4, Itga2, Kcnh1, Kcnip2, Khdrbs1, Kif21a, Kif23, Kif3b, Kl, Ky, Lats1, Lats2, Lhx4, Lin28b, Lrig2, Lrp1, Lrp1b, Lrp2, Lrrc32, Map4, Mapk8,
Mbl1, Mettl16, Mib1, Mob4, Msantd2, Mtmr4, Myb, Mybl1, N4bp1, Nat8l, Ncoa2, Nectin1, Nf1, Nfam1, Nktr, Nol3, Nol4l, Nos1, Nr2c2, Nrip3, Nrn1, Nsg1, Pacc1, Pakap, Pappa2,
Pcgf5, Pde4b, Per3, Pfn4, Phf20, Pi4kb, Pianp, Piezo1, Pik3r1, Plag1, Plekha7, Plxna4, Pnisr, Pnn, Ppig, Ppm1e, Ppp2r5c, Ppp6c, Pth, Rab10, Rab14, Rab30, Rab9b, Rap2c, Rassf5,
Rcan1, Ret, Rfx5, Rgs4, Rims3, Rnf125, Rnf24, Rnmt, Ror1, Rora, Rorb, Rs1, Rsbn1, Rspo3, Rtkn2, Runx1t1, Sall1, Sall4, Sdhaf4, Serinc3, Setd1b, Sgms2, Sh3bp5l, Sh3gl2, Shc3,
Sik2, Sinhcaf, Sipa1l2, Slamf1, Slc20a2, Slc35g1, Slc8a1, Slc8a2, Slco5a1, Slitrk6, Sms, Sncg, Snx11, Snx18, Snx3, Sowahc, Srek1, Srm, Styx, Suz12, Syde2, Syndig1, Tbl1xr1, Tgfbr3, Tgif2,
Tlk1, Tmem121b, Tmem150b, Tmem33, Tnrc6b, Tpd52, Trabd2b, Traf3, Tram1, Trim26, Trnt1, Tspan5, Tspan7, Tubgcp4, Ube3a, Ubfd1, Ubr3, Uhmk1, Unc80, Usp14, Usp42, Vamp1, Vbp1, Vopp1, Vwc2l,
Wdtc1, Wnt3a, Wnt4, Xpo7, Zbtb34, Zbtb39, Zc3h12b, Zc3h12c, Zcchc2, Zfp326, Zfp449, Zfp607a, Zhx3, Zic5, Zkscan1, Zmym2

Predicted targets whose best site is 8mer (208):
Adck1, Adgrl3, Agfg1, Ago1, Ago2, Ammecr1, Ank1, Ankrd12, Ankrd52, Ap3m1, Arl8a, Armc1, Armc8, Arnt, Ash2l, Asphd1, Asxl3, Atf7, Atp13a3, Atxn1, Bach2, Bclaf1, Bclaf3, Btbd7, Cab39,
Cabyr, Cacna2d1, Cdc6, Cdk14, Cdk8, Cdkl1, Celsr2, Cfap44, Clip1, Cpd, Cpeb3, Cpne3, Csnk1g2, Dcbld2, Dgcr8, Dicer1, Dmd, Dpysl5, Dyrk2, Efr3b, Egflam, Eif5, Elovl6, Epc2, Etv5,
Eva1a, Fam117b, Fezf1, Fgf10, Flot2, Flvcr1, Foxd1, Foxg1, Fubp1, Gabrb1, Gabrg2, Garin1a, Glis3, Gm10545, Gm29394, Gnal, Golga7b, Gpc6, Gpcpd1, Hacd2, Herc2, Herc4, Hic2, Hmga1, Hnrnpm,
Hpse2, Hykk, Ifi44, Jakmip2, Kcna2, Kcnb2, Kdm5b, Kdm7a, Kif5a, Kif5c, Kpna1, Lcor, Lmntd1, Lrrn4, Lypd1, Lyset, Marchf3, Mbnl1, Mbnl3, Mcm7, Med26, Mef2d, Megf11, Micall1, Mlst8,
Mmp24, Mtif3, Ndel1, Nedd9, Nfia, Nova1, Npas3, Nrcam, Nsun4, Nudt5, Or10aa1, Otud4, Pacsin1, Pasd1, Pcif1, Pdcd10, Pde3b, Phactr2, Phf19, Phyhipl, Pi15, Pik3cb, Pitpna, Ppip5k2, Ppp2r3c,
Ppp6r2, Prdm11, Prkce, Prkg1, Prmt8, Prorsd1, Prpf4b, Prrt2, Ptgs2, Ptpn4, Pura, Purb, Rab11fip2, Rab11fip4, Rab1b, Rab40b, Rad51d, Rai14, Rbm24, Rnf38, Rock2, Satb2, Scaf8, Scamp5, Scn2a,
Scrib, Sdcbp, Sec22a, Sec22b, Septin6, Sh3bp5, Shank1, Six4, Slain2, Slc26a7, Slc28a3, Slc45a4, Slc9a3, Smim45, Snrk, Spats2l, Srgap1, Stx5a, Stxbp6, Sufu, Sun2, Susd6, Syt6, Syvn1, Tagln2,
Tbkbp1, Tgm3, Tle4, Tmem184b, Tmem260, Tmem47, Tnik, Tnpo1, Tns3, Trmt10b, Trpv3, Tsc1, Twf1, Ube2a, Ubr4, Upf2, Usf3, Vcan, Washc4, Zbtb10, Zbtb20, Zc3h7b, Zcchc18, Zfp280d, Zfp36l3,
Zfp397, Zfp654, Zfp703, Zfp711, Zfp768, Zfpm2, Zhx1, Znrf2
